# BSX

Organism: Homo sapiens
Source: Harmonizome dataset JASPAR Predicted Human Transcription Factor Targets 2025
Set type: transcription factor
Association: target gene-transcription factor associations predicted using known transcription factor binding site motifs
Measurement: association by computational motif search

Genes (934):
AKAP17A, H4C15, OPN1MW3, H3C7, COPS2, API5, ITGA10, OR4N2, DUSP28, ZRANB1, CPA5, FCRLB, OR8H2, PP2D1, HYAL4, IGSF5, CYP7A1, OR4K14, YY2, TUSC3, EFCAB3, UGT3A1, DYRK1A, CATSPERB, OR10AG1,
TRAFD1, UBA3, ZFAND2B, MYH4, BUB1B-PAK6, FABP9, CCDC152, C6orf89, FAABTP, GPR141, TAAR8, LIPI, DNAI7, DOT1L, TVP23C-CDRT4, PRPS1L1, EHHADH, DLC1, AGXT, LRRC69, OR1Q1, TSPAN6, EVI5, ZNF117, ERV3-1,
ELMOD1, OR52A1, HINT3, RBBP5, ZNF519, ANKUB1, SRI, OCLN, IFNE, HLA-DQB2, OR2L13, ENTHD1, SLC38A1, SLC25A46, IL5, KLHL10, SPTA1, FABP2, TRIM6-TRIM34, GPHRA, MYPN, FUNDC2, ACAD10, OPN5, GRWD1,
DMAP1, OR6Y1, PDE8B, FAM47E-STBD1, SLC5A12, TRIM64, CD163, KIF2B, GMNC, SLC15A5, OR4K17, ZMPSTE24, OR2L5, ASB11, SMR3A, H4C7, SSU72L5, ASB14, SSU72L6, GOLGA1, ITGAV, RRAGB, MRPL48, OR8U1, MEF2C,
DDI2, TRIP4, PCLAF, HTR3E, CST8, PDK4, ETFRF1, FGF12, PSMA7, GNL3, ICE1, TMPRSS11F, STX19, KCTD6, CFI, WASF2, TOX4, COL5A2, INVS, MAGOHB, CHGA, DDX60L, SPATA9, ZNF681, LRRC70,
MMP12, RBM14-RBM4, CNTN5, WDR49, DEFB132, DDX42, JAK2, FBXO38, DCAF8L2, AGR3, STRIT1, EPYC, SCN3A, PCDHB6, UGT1A5, ZFP37, TM4SF4, OR2G6, CHD1L, TRIM49D2, THEMIS, OR2J1, WFDC11, SAYSD1, SLC2A2,
HTR3B, OR5M3, PM20D1, TMEM156, OR10A3, PLCL2, HFE, LSM6, LRRC19, LGALS9C, NAPG, SLC24A4, ZNF708, INSL5, EIF4EBP2, TBL1X, UBN2, CUBN, OR9K2, SALL4, MTR, KLHL41, KIAA0408, TAX1BP1, SLC13A1,
RGS1, ZBBX, NKAPD1, POSTN, RASSF6, ADH7, TAS2R10, OR8S1, PITRM1, EFCAB13, NUBPL, HSPA1B, RIOK2, MFSD11, RNF185, OTX2, ARMCX5, EIF3E, PCDHB13, OR6C2, POLR3B, SOX4, NME5, PI3, TTLL3,
CCDC81, MGAT4C, OR5AL1, PLGLB1, NNT, OR9A2, OR52E1, A4GNT, COX4I1, TAF7, FAM204A, ETFBKMT, OR5T3, GUCY2D, RNASEL, PLN, CASP1, LEKR1, DUSP12, CEACAM21, GZMH, EYS, OR1B1, BRD3OS, MSR1,
IGSF6, RPL4, CCNG1, CDC42EP3, LYG2, DSCAM, MACC1, ALG13, OR8J3, PCDHGA3, ZNF585A, NEBL, LYRM7, IQCB1, ACSS3, MTFP1, MYH1, BPIFC, GPR87, LRRIQ1, DTHD1, ABCB1, NDEL1, OR10K2, TSPAN19,
FNDC7, HECA, RBM33-DT, KRT24, OR4C6, GABRA1, TMEM225B, GMNN, ZMAT4, CLEC1B, HADH, SPX, ZNF300, EXOSC10, SSU72L3, NR2F2, STEAP2, OR51A7, NPFFR2, OTOL1, OR51M1, ING4, CABLES1, SMIM30, AMTN,
PABPC5, NEU3, RBL1, GABRR2, MLPH, OPN3, MIURF, CR1, CXCL8, PCDHA5, PCDHGB3, GIMD1, AK5, DHRS9, SELENOK, FBXW10, TBX19, ASMT, FOXC2, TRPM8, CNTNAP2, VPS72, CDKL4, GFRA1, NDNF,
MSRB3, DEFB130A, FRMPD4, PTPRQ, MIPEP, PEX7, ZFHX4, MAPRE2, FANCC, OR5L2, LPAR4, UNCX, SULT1E1, SMARCAD1, PMF1-BGLAP, TRAPPC3L, OR10K1, WDR76, CACNG8, ETNK1, RFPL4AL1, RIPOR1, OR4F17, GOLGA8N, RFPL4A,
SPRYD4, NIPSNAP3A, CPNE2, MFAP1, BDNF, TSPAN13, CYTIP, NUDT19, IFI35, TDRKH, TMPRSS11B, OR5K3, ZCCHC8, ZNF674, GLIPR1L2, CADPS2, OR6N1, RTTN, CHURC1-FNTB, FASLG, DLGAP5, SLC16A7, RWDD2A, HEBP1, TMEM74,
INSL4, CCR8, DEFB134, OR5M10, NUDT12, USP26, PRPF18, DIRAS3, ARRDC3, CXCL13, OR8B12, AKAP1, NR4A2, RNF103-CHMP3, CCDC28A, AMBN, CHRFAM7A, FLCN, VCX3B, DNAJB6, TMPRSS4, OR10Z1, BRI3BP, CPA4, SZT2,
FLAD1, OTOA, MED8, COPS4, GPR158, GHRH, OR8B4, SRFBP1, PCDH18, GATM, USO1, ZC3HC1, RMND1, DCPH1, MLANA, CLRN3, PXDNL, AFG2B, OOSP4A, OR5M1, SOCS4, IQCF1, KCNJ13, TAF1B, CKAP5,
PGBD2, OR5AR1, RBMXL2, GNAO1, OR9Q2, DBR1, OMD, PCDHA6, ZC3HAV1, SEMA4B, BCAP29, PFKM, PAG1, HEPACAM2, CRYGS, HAUS3, OR52N4, CD1E, TRIM51G, PSMC2, SOSTDC1, APBB2, WDR41, DCN, FCGR1A,
CD40LG, CRB1, KRTAP2-2, OR5D16, PSKH2, ITPRID1, PAGE5, SLC16A9, PRPSAP2, PCDHGA9, CA1, SEPTIN14, OR4S2, CTR9, MRPL58, LRRTM3, RARS1, PIH1D2, GLRX5, SELENOI, WDCP, HSD3B2, CTAGE8, ANGPTL3, GEMIN8,
FOXN3, S1PR1, VLDLR, MTMR9, PLXNA4, PSMB1, KRTAP22-2, ABCA10, SRD5A3, OVCH2, SYK, IL9, RB1CC1, OR10G3, HTR4, EED, ZNF292, COBLL1, POLN, TECTB, IL36RN, RAVER2, ANKRD44, TFEC, OR6C6,
PRSS56, CMTR1, RSPH4A, AFF1, CSGALNACT2, IL38, FTCDNL1, BAZ1A, ZFP69, OR6C3, RNF133, ZNF670, GPC6, CRADD, OR2T5, SPINK7, THAP6, PPP3R1, MACROH2A2, OR1S1, KCNJ3, IL23R, HEY1, ZPBP, CDC7,
OR51E2, LAMA2, PENK, OR10A2, MIA3, SPINK6, P2RY13, OR51B6, OR51C1, MSH5, TRIM50, KCNC3, MTAP, LYPLAL1, FKBP6, LIMCH1, HNRNPM, UPF3B, TVP23B, STXBP5L, NPIPB3, SMTNL2, STON1, CRISP1, ZNF532,
KRR1, NPIPB4, DDAH1, SGPP2, ZNF18, TRIM74, NOL6, BTRC, EMC2, CPNE1, ANKRD46, BTLA, OR4N4C, GC, CPED1, PDCD2L, NT5C3B, PTPMT1, SLC25A38, YPEL2, OR4F6, ORC3, USP43, WDR11, TRPC7,
DDX11, MGP, SCGB2B2, PCDHB3, FAM217A, GLIPR1, OR4N4, DEFB109B, RTCA, OR52E6, OR4N5, CCDC196, CCR2, SLC11A2, OR6K3, SEZ6, RARS2, NAXE, OR10X1, ZNF302, AIG1, UTS2, ENAM, KIFAP3, OR2T8,
STATH, PKD2L2, SLC26A2, ESR2, ZKSCAN1, MPP2, SGK3, EBLN2, TRPM3, DAPK1, CD83, KIAA0825, FER, ACTBL2, CEPT1, SPANXN4, DEFB105A, PBOV1, KDM6A, SNX7, FNDC3A, FAM110A, CTNNA3, PREX2, BMP4,
ROCK2, CCL18, ENSA, SEC11C, TM9SF4, CLCN3, TRIM42, PCDH10, HTR2A, CACYBP, TCEAL8, OR4C13, TFAP2D, MANSC1, KLHL28, PRAMEF12, PDHX, HOXD8, LMO1, PCDHGA12, SGMS2, OR14I1, OR5K2, OR4C45, OR6C68,
EPC2, CABS1, IL17F, SSR3, CASP4, MAP3K13, SPINT4, HOOK3, GALK2, ZNF212, USP30, LANCL2, FLVCR1, SUMO4, GORAB, ZNF493, FBXL15, PROSER1, RIPPLY2, RNASE3, OXSM, SHLD1, OR6K6, ALDH1B1, DIDO1,
ATG10, SLF1, ZNF789, TMPRSS3, B4GALT3, HLA-DMB, GLRB, RRH, PRKG2, DEFB110, DEFB119, PCDHB14, CYLC2, REPIN1, OR5I1, COL14A1, SUGCT, WFDC10A, ARHGEF26, FKBP14, XPOT, GPRC6A, AP5M1, MYH15, PGC,
GLMN, ADAM20, CREB5, PM20D2, LUZP2, HTN3, IDO2, ACY1, STRADB, CENPF, GYS2, NFATC4, AGBL5, ERCC1, OR13G1, DEFB107B, OR2M3, GLRX2, TUT7, UGT1A3, LURAP1L, CERKL, HDAC1, SMU1, PCDHGA7,
COL4A6, CMKLR2, ERMP1, OR8I2, KRT23, ZNF664, IQCJ, DCD, POLR3F, CXXC4, TMEM176B, NME9, HMSD, OR4K2, OR4K5, COL4A5, HESX1, TRPC1, SPINK14, TMEM126A, ERMN, NUDCD1, EIF4H, PMEL, SNRPN,
OR5H6, IMMP1L, DEFB114, SLCO1B1, CDC73, TAS2R9, OR2L3, SPRY1, GPX2, RAI1, POLR3E, CWF19L1, KRTAP3-2, SLC38A6, KCNF1, P2RY2, CES5A, DDX59-AS1, FAM9B, MFSD6L, SURF6, SOAT1, GLYATL2, HTATIP2, WDR72,
KERA, IPO7, LMNTD2, WASHC4, IMPG2, GPHN, RNASE12, KDSR-DT, GSDMC, PACRGL, LRRC28, EXOSC3, TRPC5OS, GPR65, KRT32, UBASH3B, IAH1, TRIM73, LDHB, GUCY2F, ATF7, TACC1, KRTAP3-3, RASSF7, ANKH,
TSHR, ZBTB41, KLHL8, GABRR3, PCDHA4, ATP6V1G1, URB1, OLFML3, PCDHB16, DCTN1, RIPOR3, SH3YL1, TAFA2, TSPAN15, CSNK2A2IP, HRNR, COL28A1, CSN1S1, CD300E, MAB21L2, GSTA1, ACOT12, NAT9, FAM216A, SLC38A12,
ZNF677, LRRTM1, CELA2B, MPZL3, FMO3, SEC24C, CFHR4, NANS, OR5F1, DEFB130B, LCE1F, PGAP4, ARHGAP11B, ZBTB8A, APTX, GLYAT, CFAP73, OR10A4, TRPS1, CFHR3, PAMR1, TTC39C, OR13D1, KLRC1, ARTN,
UBQLNL, OR10A7, TMEM63B, BPIFB6, C8B, PYROXD1, A1CF, DEFB105B, DNAJA1, OSTN, RNF125, MSX2, IMPG1, ATP12A, RNF180, PTP4A1, ASXL3, BROX, TCEAL2, TMEM178A, COX6C, CASQ2, CTIF, DHRS2, DBF4B,
OR10G8, FIGN, PRR27, S100G, OR10G7, PRKG1, FBXO45, MON1B, FGL1, ABCC2, CDCA7, CCZ1B, GRAMD2B, CDKN3, TSPAN32, NEO1, PCDHB12, ZNF879, B3GNT4, RBM27, MAPK6, OR5D3, RNASE9, DUXB, FMO4,
APOOL, GNG11, OR14J1, GRIA1, SLC9A4, VANGL2, MFN1, OR7C2, SCO1, CD200R1L, OR4L1, GRID2, ZNF124, CLEC17A, KLB, IFNAR1, TAAR9, NBPF19, OR9I1, FAM240A, OR5L1, STARD3NL, TRIM22, MS4A1, DLX1,
OR8H3, PCDHA10, METTL2B, DNM3, CRYAB, CLPSL1, FYCO1, GSTA5, NDUFA8, OR2AP1, L3MBTL1, SLCO1B3, GOLGA8J, LRRN3, CLDN12, ZNF536, SAMD9L, CR2, GJE1, CHCHD2, ASB4, GOLGA8T, MPV17L, GJA8, GPA33,
NKAPL, IL15, CD200R1, NPVF, PCGF6, TRPA1, GOLGA8H, SCYL2, CAPN7

Link: https://ncbi.nlm.nih.gov/gene/390259
